microRNA set: negative regulation of DNA metabolic process (GO:0051053)
Species: Homo sapiens
Database: miEAA, GO Annotations indirect mature

microRNAs (45):
hsa-let-7e-5p hsa-miR-101-3p hsa-miR-1238-5p hsa-miR-16-2-3p hsa-miR-195-3p hsa-miR-200a-5p hsa-miR-200b-5p hsa-miR-3065-5p hsa-miR-329-5p hsa-miR-3659 hsa-miR-375-3p hsa-miR-4495 hsa-miR-452-3p hsa-miR-4658 hsa-miR-4758-5p hsa-miR-4773 hsa-miR-505-3p hsa-miR-5089-3p hsa-miR-5186 hsa-miR-520d-5p hsa-miR-524-5p hsa-miR-548ae-3p hsa-miR-548ah-3p hsa-miR-548aj-3p hsa-miR-548am-3p
hsa-miR-548aq-3p hsa-miR-548j-3p hsa-miR-548l hsa-miR-548n hsa-miR-548x-3p hsa-miR-552-3p hsa-miR-5582-3p hsa-miR-5589-3p hsa-miR-5692a hsa-miR-570-3p hsa-miR-5700 hsa-miR-574-5p hsa-miR-600 hsa-miR-664a-3p hsa-miR-6790-5p hsa-miR-6794-3p hsa-miR-708-3p hsa-miR-7159-5p hsa-miR-8055 hsa-miR-8081
